Disease: listeriosis
Species: Rattus norvegicus
Database: Rat Genome Database disease ontology annotations
Description: A primary bacterial infectious disease that results in infection, has material basis in Listeria monocytogenes, which is transmitted by ingestion of contaminated food or raw milk or transmitted by congenital method. Ingestion of Listeria by pregnant women has symptom nausea, has symptom vomiting, has symptom diarrhea, has symptom fever, has symptom malaise, has symptom back pain, and has symptom headache. Maternal infection with Listeria can result in chorioamnionitis, premature labor, spontaneous abortion, or stillbirth.
Identifier: DOID:11573
Synonyms: infection by listeria monocytogenes; Listeria Infection; Listeria Infections; Listerioses
Parent terms: is a primary bacterial infectious disease; is a Gram-Positive Bacterial Infections
Evidence codes: IEP expression pattern; ISO sequence orthology

Genes annotated directly (18):
- Btk (Bruton tyrosine kinase): ameliorates, ISO PMID:23544144
- Cd8a (CD8 subunit alpha): disease progression, ISO PMID:20348006 | exacerbates, ISO PMID:2120126
- Cebpb (CCAAT/enhancer binding protein beta): severity, ISO PMID:17911624
- Cyld (CYLD lysine 63 deubiquitinase): ISO from CTD PMID:23825949
- Il15 (interleukin 15): IEP PMID:9826341
- Il17d (interleukin 17D): severity, ISO PMID:31244826
- Il1rn (interleukin 1 receptor antagonist): susceptibility, ISO PMID:8855299
- Il23a (interleukin 23 subunit alpha): ISO PMID:19923464; ISO PMID:22966045
- Il33 (interleukin 33): treatment, ISO PMID:25577440
- Mir146a (microRNA 146a): ISO PMID:29728425 | ameliorates, ISO PMID:29587465
- Mir21 (microRNA 21): exacerbates, ISO PMID:28589100
- Mt1a (metallothionein 1a): ISO from CTD PMID:19576872
- Mt2 (metallothionein 2): ISO from CTD PMID:19576872
- Pik3cd (phosphatidylinositol-4,5-bisphosphate 3-kinase, catalytic subunit delta): ISO PMID:26311905
- Ripk3 (receptor-interacting serine-threonine kinase 3): exacerbates, ISO PMID:30975711
- Sting1 (stimulator of interferon response cGAMP interactor 1): ISO PMID:21098106; ISO PMID:23378430
- Tnf (tumor necrosis factor): ISO from CTD PMID:16751399
- Tnfsf8 (TNF superfamily member 8): ISO from CTD PMID:16177108
